Set: APOMORPHINE HYDROCHLORIDE
Species: Homo sapiens
Database: Harmonizome dataset DGIdb Drug Targets 2026
Link: https://dgidb.org/results?searchType=drug&searchTerms=APOMORPHINE HYDROCHLORIDE
Set type: drug
Association: protein-drug associations by data aggregation and curation
Measurement: association by data aggregation

Genes (20):
MPI CBFB RUNX1 APOBEC3G GAA DRD4 RAD52 DRD3 CBX1 PLK1 FEN1 POLI DRD2 ATXN2 ATAD5 IDH1 MAPT KDM4A GMNN EHMT2
